Organism: Homo sapiens
Source: Enrichr library Jensen TISSUES
Set type: genes or proteins expressed in a tissue or cell type
Resource: http://tissues.jensenlab.org/

Genes (25):
KCNJ10, SLC12A2, OTOS, AQP1, BSND, GPR26, CCDC50, GJB6, KCNQ1, FOXI1, SHC2, TFB1M, HSPA4L, GJE1, HSA-MIR-376A-5P, KCNE1, SLC26A4, TMPRSS3, CHST15, GJB3, RIMBP2, XK, MCOLN3, AQP2, USP53

Set: Stria_vascularis
